GO term: regulation of leukocyte migration
Species: Sus scrofa
Database: Gene Ontology annotations
Description: Any process that modulates the frequency, rate, or extent of leukocyte migration.
Identifier: GO:0002685
Synonyms: regulation of immune cell migration; regulation of leucocyte migration
Parent terms: is a regulation of immune system process; is a regulation of cell migration
Regulates: regulates leukocyte migration
Child terms with annotated genes: negative regulation of leukocyte migration (27); positive regulation of leukocyte migration (70); regulation of leukocyte chemotaxis (65); regulation of cellular extravasation (23); regulation of mononuclear cell migration (72); regulation of neutrophil migration (22); regulation of eosinophil migration (1)
Aspect: biological process
Evidence codes: IEA electronic annotation; ISS sequence or structural similarity

Genes annotated directly (3):
- ANXA1 (annexin A1): involved in, IEA; ISS
- CXCR3 (C-X-C motif chemokine receptor 3): involved in, IEA
- PTPN22 (protein tyrosine phosphatase non-receptor type 22): involved in, IEA

Further genes annotated to more specific terms (115):
- A0A8W4FHP1
- ABL1 (ABL proto-oncogene 1, non-receptor tyrosine kinase)
- ADAM10 (ADAM metallopeptidase domain 10)
- ADAM17 (ADAM metallopeptidase domain 17)
- ADAM8 (ADAM metallopeptidase domain 8)
- ADTRP (androgen dependent TFPI regulating protein)
- AGER (advanced glycosylation end-product specific receptor)
- AIF1 (allograft inflammatory factor 1)
- AIRE (autoimmune regulator)
- AKIRIN1 (akirin 1)
- APOD (apolipoprotein D)
- APP (amyloid beta precursor protein)
- ASCL2 (achaete-scute family bHLH transcription factor 2)
- BCR (BCR activator of RhoGEF and GTPase)
- BST1 (bone marrow stromal cell antigen 1)
- C3AR1 (complement C3a receptor 1)
- C5 (complement C5)
- C5AR1 (complement C5a receptor 1)
- C5AR2 (complement C5a receptor 2)
- CALR (calreticulin)
- CAMK1D (calcium/calmodulin dependent protein kinase ID)
- CCL19 (C-C motif chemokine ligand 19)
- CCL2 (chemokine (C-C motif) ligand 2)
- CCL25 (C-C motif chemokine ligand 25)
- CCL28 (C-C motif chemokine ligand 28)
- CCL3L1 (chemokine (C-C motif) ligand 3-like 1)
- CCN3 (cellular communication network factor 3)
- CCR1 (C-C motif chemokine receptor 1)
- CCR2 (C-C motif chemokine receptor 2)
- CCR6 (C-C motif chemokine receptor 6)
- CD69 (CD69 molecule)
- CD74 (CD74 molecule)
- CD81 (CD81 molecule)
- CHST2 (carbohydrate sulfotransferase 2)
- CMKLR1 (chemerin chemokine-like receptor 1)
- CREB3 (cAMP responsive element binding protein 3)
- CSF1 (colony stimulating factor 1)
- CSF1R (colony stimulating factor 1 receptor)
- CX3CR1 (C-X3-C motif chemokine receptor 1)
- CXCL12 (C-X-C motif chemokine ligand 12)
- DOCK8 (dedicator of cytokinesis 8)
- DPP4 (dipeptidyl peptidase 4)
- DUSP1 (dual specificity phosphatase 1)
- EDN2 (endothelin 2)
- EMILIN1 (elastin microfibril interfacer 1)
- F2RL1 (F2R like trypsin receptor 1)
- F7 (coagulation factor VII)
- FGD4 (FYVE, RhoGEF and PH domain containing 4)
- FUT4 (fucosyltransferase 4)
- FUT7 (fucosyltransferase 7)
- FUT9 (fucosyltransferase 9)
- GAS6 (growth arrest specific 6)
- GCNT1 (glucosaminyl (N-acetyl) transferase 1)
- GCSAM (germinal center associated signaling and motility)
- GCSAML (germinal center associated signaling and motility like)
- GPR15LG (G protein-coupled receptor 15 ligand)
- HOXA7 (homeobox A7)
- ICAM1 (intercellular adhesion molecule 1)
- IL12A (interleukin 12A)
- IL23A (interleukin 23 subunit alpha)
- IL27RA (interleukin 27 receptor subunit alpha)
- ITGB3 (integrin subunit beta 3)
- JAM2 (junctional adhesion molecule 2)
- JAM3 (junctional adhesion molecule 3)
- KLRK1 (killer cell lectin like receptor K1)
- LOC100737180 (C-X-C motif chemokine 17)
- LOC102166402 (Xg glycoprotein (Xg blood group))
- LOC110260995 (C-X-C motif chemokine 17-like)
- LRCH1 (leucine rich repeats and calponin homology domain containing 1)
- LYVE1 (lymphatic vessel endothelial hyaluronan receptor 1)
- MADCAM1 (mucosal vascular addressin cell adhesion molecule 1)
- MCU (mitochondrial calcium uniporter)
- MDK (midkine)
- MIA3 (MIA SH3 domain ER export factor 3)
- MIF (macrophage migration inhibitory factor)
- MMP14 (matrix metallopeptidase 14)
- MOSPD2 (motile sperm domain containing 2)
- MSTN (myostatin)
- MTUS1 (microtubule associated scaffold protein 1)
- NBL1 (NBL1, DAN family BMP antagonist)
- OXSR1 (oxidative stress responsive kinase 1)
- P2RY12 (purinergic receptor P2Y12)
- P4HB (prolyl 4-hydroxylase subunit beta)
- PADI2 (peptidyl arginine deiminase 2)
- PERP (p53 apoptosis effector related to PMP22)
- PGF (placental growth factor)
- PLVAP (plasmalemma vesicle associated protein)
- PTGER4 (prostaglandin E receptor 4)
- PTK2B (protein tyrosine kinase 2 beta)
- PTN (pleiotrophin)
- RAC2 (Rac family small GTPase 2)
- RARRES2 (retinoic acid receptor responder 2)
- RHOA (ras homolog family member A)
- RIPK3 (receptor interacting serine/threonine kinase 3)
- S100A14 (S100 calcium binding protein A14)
- SELE (selectin E)
- SELP (selectin P)
- SERPINE1 (serpin family E member 1)
- SLIT2 (slit guidance ligand 2)
- SPN (sialophorin)
- STAP1 (signal transducing adaptor family member 1)
- STK10 (serine/threonine kinase 10)
- TNFAIP6 (TNF alpha induced protein 6)
- TNFRSF18 (TNF receptor superfamily member 18)
- TNFSF18 (TNF superfamily member 18)
- TREM2 (triggering receptor expressed on myeloid cells 2)
- VEGFA (vascular endothelial growth factor A)
- VEGFB (vascular endothelial growth factor B)
- VEGFC (vascular endothelial growth factor C)
- VEGFD (vascular endothelial growth factor D)
- WNK1 (WNK lysine deficient protein kinase 1)
- WNT5A (Wnt family member 5A)
- XCL1 (chemokine (C motif) ligand 1)
- ZNF580 (zinc finger protein 580)
- ZP3 (zona pellucida glycoprotein 3)
